monosaccharide metabolic process
Homo sapiens, Harmonizome dataset GO Biological Process Annotations 2015

The chemical reactions and pathways involving monosaccharides, the simplest carbohydrates. They are polyhydric alcohols containing either an aldehyde or a keto group and between three to ten or more carbon atoms. They form the constitutional repeating units of oligo- and polysaccharides. (Gene Ontology, GO_0005996)

Link: http://amigo.geneontology.org/amigo/term/GO:0005996
Set type: biological process

Genes (212):
ADIPOQ, AGL, AIMP1, AKR1A1, AKT1, AKT2, ALDH5A1, ALDOA, ALDOB, ALDOC, APOD, ATF3, ATF4, B3GLCT, B4GALT1, BAD, BRS3, CACNA1A, CHST1, CHST15, CPT1A, CRTC2, CRY1, CYB5A, CYB5R3,
DCXR, DHDH, DLAT, ENO1, ENO2, ENO3, FABP5, FBP1, FBP2, FPGT, FUCA1, FUCA2, FUOM, FUT1, FUT2, FUT4, FUT5, FUT6, FUT7, FUT8, FUT9, G6PC1, G6PC2, G6PC3, G6PD,
GAA, GAL3ST3, GALE, GALK1, GALK2, GALM, GALT, GAPDH, GAPDHS, GBE1, GCK, GCLC, GDPGP1, GHRL, GLB1, GOT1, GOT2, GPD1, GPD2, GPI, GSTO1, GSTO2, GYG1, GYG2, GYS1,
GYS2, H6PD, HK1, HK2, HK3, HKDC1, IGF2, IGFBP5, INPPL1, INS, IRS2, KCNJ11, KHK, LEP, LRP5, MAN2A1, MAN2A2, MAN2B1, MAN2B2, MAN2C1, MAPK14, MDH1, MDH2, NHLRC1, NISCH,
NPY1R, NUDT5, OAS1, OMA1, ONECUT1, OTOG, PC, PCK1, PCK2, PDHA1, PDHA2, PDHB, PDK1, PDK2, PDK3, PDK4, PDX1, PER2, PFKFB1, PFKFB2, PFKFB3, PFKFB4, PFKL, PFKM, PFKP,
PGAM1, PGAM2, PGD, PGK1, PGM1, PGM2, PGM2L1, PGM5, PHKA1, PHKA2, PHKB, PHKG1, PHKG2, PIK3CA, PKLR, PKM, PMM1, PMM2, POFUT1, POFUT2, POFUT3, PPARD, PPARGC1A, PPP1R3C, PPP2R5D,
PRKAA1, PRKACA, PRKACB, PRKACG, PYGB, PYGL, PYGM, RBKS, RBP4, RGN, RPE, RPS27A, SDS, SERP1, SLC23A1, SLC23A2, SLC25A1, SLC25A10, SLC25A11, SLC25A12, SLC25A13, SLC2A1, SLC2A3, SLC35A2, SLC35D1,
SLC37A4, SORD, TALDO1, TCF7L2, TFAP2B, TKT, TKTL1, TNF, TPI1, UBA52, UBB, UBC, UGDH, UGP2, UGT1A1, UGT1A10, UGT1A3, UGT1A4, UGT1A5, UGT1A6, UGT1A7, UGT1A8, UGT1A9, UGT2A3, UGT2B10,
UGT2B11, UGT2B15, UGT2B17, UGT2B28, UGT2B4, UGT2B7, UGT3A1, UGT3A2, UGT8, USF1, WDTC1, XYLB
